# phosphotransferase activity, phosphate group as acceptor (GO:0016776)

Organism: Danio rerio
Source: FishEnrichr library GO Molecular Function 2018
Set type: genes annotated to a Gene Ontology molecular function

Genes (18):
ak6, ak8, cmpk1, cmpk2, dtymk, guk1a, guk1b, lrguk, nme2a, nme2b, nme3, nme4, pmvk, ppip5k1a, ppip5k1b, ppip5k2, rad50, suclg1
